GO term: nuclease activity
Species: Candida tropicalis MYA-3404
Database: Gene Ontology annotations
Description: Catalysis of the cleavage of ester linkages within nucleic acids.
Identifier: GO:0004518
Parent terms: is a catalytic activity, acting on a nucleic acid
Child terms with annotated genes: endonuclease activity (33); exonuclease activity (10); DNA nuclease activity (5); RNA nuclease activity (30)
Aspect: molecular function
Evidence codes: IEA electronic annotation

Genes annotated directly: enables, IEA (13):
- APN2 (DNA-(apurinic or apyrimidinic site) lyase)
- CTRG_00417 (multifunctional nuclease)
- CTRG_00481 (uncharacterized protein)
- CTRG_01064 (crossover junction endodeoxyribonuclease)
- CTRG_01540 (tRNA splicing endonuclease subunit)
- CTRG_01554 (uncharacterized protein)
- CTRG_02939 (uncharacterized protein)
- CTRG_02989 (uncharacterized protein)
- CTRG_05826 (uncharacterized protein)
- EXO1 (Rad2 family nuclease)
- RAD1 (ssDNA endodeoxyribonuclease)
- RAD2 (ssDNA endodeoxyribonuclease)
- SEN2 (tRNA splicing endonuclease subunit)

Further genes annotated to more specific terms (44):
- CTRG_00781 (ribonuclease P/MRP protein subunit)
- CTRG_00930 (uncharacterized protein)
- CTRG_03530 (putative 3'-5' exonuclease)
- RRP6 (exosome nuclease subunit)
- KEM1 (chromatin-binding exonuclease)
- REX3 (RNA exonuclease)
- CTRG_02562 (RNA-binding protein)
- CTRG_03261 (poly(A)-specific ribonuclease)
- POP4 (RNase P/RNase MRP complex subunit)
- PIF1 (DNA helicase)
- DCR1 (ribonuclease III)
- RPP1 (RNA-binding RNA processing protein)
- CTRG_05609 (putative endodeoxyribonuclease)
- SSD1 (mRNA-binding translational repressor)
- CTRG_06175 (uncharacterized protein)
- CTRG_06050 (uncharacterized protein)
- FPG1 (Fpg1p)
- CTRG_00792 (ribosome dissociation factor)
- RNY11 (ribonuclease)
- CTRG_02214 (ribonuclease H family protein)
- RAD10 (Rad10p)
- DBR1 (RNA lariat debranching enzyme)
- MRE11 (MRX complex nuclease subunit)
- APN1 (DNA-(apurinic or apyrimidinic site) lyase)
- DNA2 (bifunctional ATP-dependent DNA helicase/ssDNA endodeoxyribonuclease)
- CTRG_02213 (ribonuclease H family protein)
- RNH35 (ribonuclease H2 catalytic subunit)
- DAL1 (allantoinase)
- CTRG_02553 (uncharacterized protein)
- CTRG_01006 (uncharacterized protein)
- CTRG_03553 (mitochondrial 54S ribosomal protein mL57)
- CTRG_03518 (exosome catalytic subunit)
- RBT7 (Rbt7p)
- NTG1 (bifunctional N-glycosylase/AP lyase)
- CTRG_05752 (ribonuclease H family protein)
- RAT1 (ssRNA exonuclease)
- IRE1 (bifunctional endoribonuclease/protein kinase)
- MRPL3 (mitochondrial 54S ribosomal protein mL44)
- CTRG_00935 (3'-5'-exodeoxyribonuclease)
- TFP1 (H(+)-transporting V1 sector ATPase subunit A)
- MSU1 (Msu1p)
- CTRG_03968 (uncharacterized protein)
- CDL1 (Cdl1p)
- REX2 (Rex2p)
